Set: embryonic lethal WBPhenotype:0000050 (part 1 of 2)
Species: Caenorhabditis elegans
Database: WormEnrichr library Phenotypes WormBase 2018
Set type: genes associated with a phenotype

Genes (3192):
21ur-12336, 21ur-14503, 21ur-15248, 21ur-15611, 21ur-2256, 21ur-2705, 21ur-6217, 21ur-6759, 21ur-7052, 21ur-7788, 21ur-8828, 21ur-9109, 21ur-9557, aagr-3, aakg-5, aars-2, abc-1, abce-1, abcf-1, abi-1, abtm-1, abu-14, AC8.6, acbp-6, acdh-12,
acdh-13, acdh-3, acin-1, acl-14, acn-1, aco-2, acr-23, acr-6, acs-1, acs-17, acs-20, acs-3, acs-4, act-1, act-2, act-3, act-4, act-5, ada-2, adah-1, ads-1, adsl-1, adss-1, aex-5, affl-2,
agef-1, agl-1, ags-3, agt-2, ahcy-1, aipr-1, air-1, air-2, ajm-1, akap-1, akir-1, akt-1, aldo-2, alg-1, alg-2, algn-1, algn-2, algn-8, alh-4, alh-7, allo-1, ama-1, anc-1, ani-1, ani-2,
ant-1.1, ant-1.3, aos-1, apa-2, apb-1, apb-3, apc-1, apc-11, apc-17, apc-2, apd-3, apg-1, aph-1, aph-2, apl-1, apm-3, apn-1, apr-1, aps-1, aps-2, aps-3, aptf-2, aptf-3, aptf-4, apx-1,
arf-1, arf-5, arf-6, arl-1, arl-5, arl-8, arp-1, arp-11, arp-6, arv-1, arx-1, arx-2, arx-3, arx-4, arx-5, arx-6, arx-7, asb-1, asb-2, asd-2, asg-1, asg-2, ash-2, aspm-1, ast-1,
atad-3, atg-18, atg-9, ath-1, atl-1, atn-1, atp-1, atp-2, atp-3, atp-4, atp-5, attf-2, attf-3, attf-6, atx-2, atx-3, atz-1, B0001.2, B0025.5, B0205.9, B0207.6, B0250.3, B0250.7, B0280.17, B0280.9,
B0393.8, B0464.6, B0464.9, B0513.7, B0545.4, baf-1, bath-1, bath-29, bath-36, bbs-4, bcas-2, bcat-1, bcc-1, bckd-1B, bcs-1, bec-1, ben-1, bet-1, bicd-1, bir-1, bir-2, bli-1, bli-3, bli-4, blmp-1,
blos-4, bltp-3B, bop-1, btb-13, btb-19, btb-20, btb-7, btbd-10, bub-1, bud-13, bud-31, bug-1, bus-8, bus-8A, byn-1, C01G5.5, C02F5.12, C03B8.2, C03D6.1, C04F5.8, C05C10.5, C05C8.7, C06A6.2, C06C3.5, C06E7.4,
C07D8.2, C08B11.9, C08F8.10, C08F8.2, C09G4.4, C10C6.9, C13A2.8, C13F10.7, C14B9.10, C14B9.2, C15F1.14, C15F1.5, C15F1.8, C16A3.2, C16A3.5, C16A3.6, C16B8.4, C16C10.1, C16C8.14, C16C8.4, C16D2.1, C17C3.14, C17E4.11, C17E4.20, C17E7.4,
C17G10.13, C17H12.7, C18A3.3, C18E3.3, C23H3.5, C23H5.5, C25A1.16, C25A11.2, C25D7.16, C25E10.11, C25E10.16, C25H3.14, C25H3.3, C25H3.7, C27A2.12, C27D8.1, C27D9.1, C27F2.10, C28H8.2, C29E4.12, C29F9.12, C30G12.6, C32D5.12, C32D5.8, C32F10.4,
C32F10.8, C33C12.4, C33D9.13, C33D9.6, C33D9.9, C33E10.5, C33F10.8, C33G8.2, C34C12.8, C34E10.10, C34E10.12, C35A11.4, C35D10.1, C35D10.5, C35D10.7, C36A4.4, C36B1.13, C36B1.14, C36B1.6, C36E8.4, C37C3.2, C37H5.5, C39B5.2, C40H5.8, C41D11.3,
C42D8.13, C47D12.2, C47E12.2, C47E8.11, C47E8.4, C47G2.3, C48B6.2, C48E7.6, C49A9.9, C49C3.6, C49C3.7, C49C8.6, C50B8.4, C50E3.5, C50F2.2, C50F4.12, C50F4.4, C50F4.6, C52B11.4, C52E4.12, C52E4.7, C53A5.9, C53H9.2, C54E4.4, C54G4.9,
C55A6.11, C55B7.11, C55B7.3, C55C3.3, C56A3.10, C56A3.8, C56A3.9, C56G2.15, cab-1, cacn-1, cal-1, cal-2, cal-6, camt-1, cand-1, cap-1, cap-2, capg-1, capg-2, car-1, cars-1, casy-1, cbd-1, cbp-1, cbp-2,
cbp-3, ccb-1, ccch-2, ccch-5, ccd-5, ccdc-12, ccdc-55, ccf-1, cchl-1, ccm-3, ccr-4, cct-1, cct-2, cct-3, cct-4, cct-5, cct-6, cct-7, cct-8, cdc-14, cdc-25.1, cdc-25.2, cdc-26, cdc-37, cdc-42,
cdc-48.1, cdc-48.2, cdc-48.3, cdc-5L, cdc-6, cdc-73, cdk-1, cdk-11.1, cdk-11.2, cdk-12, cdk-2, cdk-4, cdk-5, cdk-7, cdk-8, cdk-9, cdl-1, cdt-1, cdt-2, CE7X_3.2, cec-3, cec-4, cec-5, cec-8, ced-12,
ced-9, cee-1, ceh-100, ceh-13, ceh-16, ceh-18, ceh-20, ceh-21, ceh-24, ceh-27, ceh-32, ceh-36, ceh-40, ceh-43, ceh-45, ceh-60, ceh-81, ceh-86, cel-1, cep-1, cepr-104.3, cept-2, cest-27, cfim-1, cfim-2,
cgh-1, chaf-1, chaf-2, chc-1, chch-3, che-1, che-10, chk-1, chk-2, chl-1, chp-1, chs-1, chs-2, cht-1, ciao-1, cids-1, cif-1, cil-7, cin-4, cir-1, citk-1, citk-2, cki-1, cki-2, ckr-1,
cks-1, clc-6, clec-119, clec-171, clec-178, clec-219, clec-222, clec-233, clh-2, clic-1, clk-2, cln-3.2, clpf-1, clpp-1, cls-1, cls-2, cls-3, clsp-1, clu-1, cmd-1, cnt-2, cnx-1, coa-4, cogc-1, cogc-2,
cogc-3, cogc-4, cogc-5, cogc-6, coh-1, coh-3, col-131, col-133, col-146, col-147, col-154, col-155, col-157, col-158, col-184, col-2, col-48, col-62, col-84, copa-1, copz-1, cox-15, cox-4, cox-5A, cox-5B,
cox-6B, cox-6C, cox-7C, cpar-1, cpb-3, cpf-1, cpf-2, cpg-1, cpg-2, cpl-1, cpn-3, cpr-1, cpr-3, cpr-9, cpsf-1, cpsf-2, cpsf-3, cpsf-4, cpt-2, cpz-1, cra-1, crn-1, crn-3, crn-4, csb-1,
csc-1, csn-1, csn-2, csn-4, csn-5, csn-6, csnk-1, csr-1, ctf-4, ctps-1, ctr-9, cts-1, ctsa-1.2, cua-1, cubn-1, cul-1, cul-2, cul-3, cul-6, cus-2, cuti-1, cwc-15, cwn-1, cya-1, cya-2,
cyb-1, cyb-2.1, cyb-2.2, cyb-3, cyc-1, cyc-2.1, cyc-2.2, cye-1, cyh-1, cyk-1, cyk-3, cyk-4, cyl-1, cyn-12, cyn-13, cyn-15, cyn-4, cyn-7, cyp-13A8, cyp-31A1, cyp-31A2, cyp-31A3, cyp-31A5, cyp-42A1, cytb-5.1,
cytb-5.2, czw-1, D1046.18, D1054.3, D2024.5, dab-1, dad-1, daf-11, daf-31, daf-41, dao-5, dap-3, dapk-1, dars-1, dars-2, dbr-1, dbt-1, dcaf-1, dcaf-13, dcap-1, dcap-2, dcn-1, dcp-66, dct-11, dct-9,
ddb-1, ddo-2, ddx-10, ddx-15, ddx-17, ddx-23, ddx-27, ddx-46, deb-1, deg-1, denn-4, deps-1, dgtr-1, dhc-1, dhcr-7, dhfr-1, dhhc-6, dhps-1, dhs-3, dhsl-4, dib-1, did-2, die-1, dif-1, din-1,
dip-2, div-1, dlat-1, dlc-1, dld-1, dlg-1, dli-1, dlst-1, dml-1, dmsr-3, dna-2, dnc-1, dnc-2, dnc-4, dnc-5, dnj-10, dnj-11, dnj-12, dnj-17, dnj-18, dnj-21, dnj-22, dnj-30, dnsn-1, dohh-1,
dph-3, dpl-1, dpm-1, dpm-3, dpy-14, dpy-18, dpy-22, dpy-23, dpy-26, dpy-27, dpy-28, dpy-30, dpy-31, drh-3, drl-1, drp-1, drsh-1, dsb-1, dsb-3, dsh-1, dsh-2, dss-1, dtmk-1, duo-1, duox-2,
dut-1, dxbp-1, dyci-1, dyn-1, dyrb-1, E02H1.1, E02H9.3, E03H4.8, E04F6.4, eak-6, ears-1, ears-2, eas-1, eat-2, eat-3, eat-6, ect-2, EEED8.3, eef-1A.1, eef-1A.2, eef-1B.1, eef-1G, eef-2, eel-1, eelo-1,
eelo-2, eff-1, efl-1, efn-4, efr-3, eftu-2, egg-1, egg-3, egg-4, egg-5, egg-6, egl-15, egl-18, egl-19, egl-26, egl-27, egl-45, egl-8, ego-1, ego-2, egrh-1, eif-1, eif-1.A, eif-2A, eif-2alpha,
eif-2Bbeta, eif-2Bdelta, eif-2Bepsilon, eif-2beta, eif-2Bgamma, eif-2gamma, eif-3.B, eif-3.D, eif-3.E, eif-3.F, eif-3.G, eif-3.H, eif-3.I, eif-4A3, eif-6, ekl-1, ekl-4, ekl-7, elac-2, elb-1, elc-1, elk-2, elli-1, elmd-1, elo-2,
elpc-2, elpc-4, elt-1, elt-3, elt-6, emb-1, emb-27, emb-30, emb-4, emb-5, emb-8, emb-9, emc-6, eme-1, emg-1, emr-1, end-1, end-3, enee-1, enol-1, enpl-1, enri-2, epc-1, epg-2, epg-4,
epi-1, epn-1, eppl-1, eps-8, ercc-1, erd-2.1, erd-2.2, erfa-1, erfa-3, erh-1, erh-2, eri-1, erm-1, ess-2, esyt-2, etfa-1, etfb-1, etr-1, evl-14, evl-18, evl-20, exo-3, exoc-8, exos-1, exos-4.1,
exos-7, exos-9, exp-1, F01D5.4, F01F1.11, F01F1.3, F01G4.4, F01G4.6, F02D10.6, F02E9.3, F02E9.5, F07C6.4, F09C6.10, F09E5.8, F10B5.2, F10C1.8, F10D11.6, F10D7.5, F10E7.2, F10E7.3, F10E7.9, F10E9.11, F10E9.4, F10E9.5, F10E9.7,
F10G2.2, F11E6.6, F11G11.13, F11G11.15, F11G11.5, F12A10.6, F13C5.2, F14B8.4, F14D2.11, F14F9.3, F14F9.4, F14H3.6, F15A4.2, F16B4.5, F17E9.14, F17H10.1, F18A1.7, F20B6.1, F21D12.3, F21H12.2, F21H12.3, F22B3.8, F22D3.5, F22D6.14, F22D6.8,
F22D6.9, F22G12.4, F23B12.7, F23F1.5, F23H11.4, F23H11.5, F25E2.2, F25G6.9, F25H2.12, F25H2.4, F26E4.4, F26E4.7, F26F2.7, F26G5.1, F26H11.8, F27D4.3, F29B9.11, F29B9.5, F29B9.8, F29C12.6, F29G6.1, F30A10.13, F30A10.2, F30F8.9, F31C3.6,
F31D4.2, F31E3.12, F31E3.6, F31F4.1, F31F7.1, F32B5.6, F32D1.7, F32D8.13, F32D8.5, F32E10.5, F32H2.6, F33D11.10, F33D4.6, F33E11.2, F34D10.3, F35A5.8, F35G12.12, F35G12.5, F36A2.7, F36D3.1, F36G9.3, F37B12.3, F37C12.14, F37C4.4, F38A1.13,
F38A1.8, F38A5.22, F39G3.5, F40F8.1, F40G12.10, F40H6.6, F41E6.12, F42A6.6, F42A8.1, F42C5.6, F43E2.1, F43G6.16, F44A2.3, F44B9.8, F44D12.8, F44E5.1, F45E12.5, F45F2.10, F45G2.8, F46B6.9, F46F2.3, F47E1.4, F47G3.3, F47G4.4, F48A11.7,
F48E3.2, F48E8.2, F49B2.6, F49C12.11, F49C12.12, F49E11.7, F49E8.7, F52B11.8, F52C6.12, F52C6.2, F52C6.3, F52D10.2, F52G2.3, F53A3.7, F53C3.11, F53C3.7, F53E2.2, F53F4.11, F53G2.12, F54B3.1, F54C8.1, F54D5.5, F54D5.9, F54E12.2, F55A11.1,
F55A11.4, F55A3.7, F55B11.2, F55F10.3, F56A11.6, F56A8.3, F56C11.5, F56C9.12, F56F11.4, F57B9.3, F57B9.8, F57C9.4, F58A4.6, F58F12.1, F58F6.5, F59A2.5, F59A6.2, F59B1.6, F59B10.3, F59C6.12, F59E12.16, F59E12.17, F59E12.3, F59E12.6, F59H6.2,
F59H6.3, fah-1, fahd-1, fars-1, fars-3, fasn-1, fat-2, fat-6, fat-7, fbf-1, fbf-2, fbxa-136, fbxa-145, fbxa-169, fbxa-62, fbxa-97, fbxb-119, fbxb-13, fbxb-41, fcd-2, fcp-1, fdps-1, feh-1, fem-2, fem-3,
fib-1, figl-1, fipp-1, fis-1, fkb-6, fkh-2, flap-1, flh-1, fli-1, fln-1, flp-18, flp-2, flp-24, flr-1, fmo-4, fnci-1, fncm-1, fndc-1, fnta-1, fntb-1, fog-1, frg-1, frh-1, frk-1, frpr-4,
fshr-1, ftn-1, ftt-2, fum-1, fzo-1, fzr-1, fzy-1, gad-1, gars-1, gasr-8, gbf-1, gcc-2, gcsh-2, gcy-12, gcy-33, gcy-37, gdi-1, gei-13, gei-14, gei-17, gei-4, gen-1, gex-2, gex-3, gex-4,
gex-5, gfat-1, gfat-2, gfi-2, gfl-1, gfm-1, ggtb-1, gid-7, gip-1, gip-2, gkow-1, gla-3, glb-12, glb-4, glc-2, gld-1, gld-2, gld-3, gld-4, gldi-10, gldi-2, gldi-3, gldi-4, gldi-5, gldi-8,
gldi-9, glf-1, glit-1, gln-6, glo-1, glo-2, glo-3, glo-4, glp-1, glp-4, glr-2, glr-6, glrx-5, gls-1, gly-12, gly-2, gly-5, gmpr-1, gna-2, gnrr-2, goa-1, gogo-1, gon-1, gon-4, gop-1,
gop-2, gop-3, gpa-12, gpa-16, gpb-1, gpc-2, gpch-1, gpd-1, gpd-3, gpd-4, gpi-1, gpr-1, gpr-158, gpr-2, gpx-1, gras-1, grd-5, grh-1, grl-10, grl-25, grwd-1, gsk-3, gsox-1, gsp-1, gsp-2,
gspd-1, gsr-1, gss-1, gst-25, gsto-1, gsy-1, gtf-2E1, gtf-2E2, gtf-2F1, gtf-2F2, gtf-2H1, gtf-2H2C, gtf-2H3, gtf-2H4, gtnt-39, gtnt-47, gut-2, gyg-1, H04D03.6, H06I04.3, H11E01.3, H14A12.3, H18N23.2, H31G24.1, H31G24.3,
hach-1, hadb-1, haf-4, hal-2, hal-3, ham-3, hars-1, hasp-2, hat-1, hbl-1, hcf-1, hcp-1, hcp-2, hcp-3, hcp-4, hcp-6, hda-1, hda-2, hecd-1, hel-1, her-1, herd-1, hgrs-1, hil-6, hil-7,
him-1, him-10, him-14, him-17, him-19, him-2, him-3, him-5, him-6, him-7, hinf-1, hira-1, his-1, his-10, his-11, his-12, his-13, his-14, his-15, his-16, his-17, his-18, his-19, his-2, his-20,
his-21, his-22, his-24, his-25, his-26, his-27, his-28, his-29, his-3, his-30, his-31, his-32, his-33, his-34, his-35, his-37, his-38, his-39, his-4, his-40, his-41, his-42, his-43, his-44, his-45,
his-46, his-47, his-48, his-49, his-5, his-50, his-51, his-52, his-53, his-54, his-55, his-56, his-57, his-58, his-59, his-6, his-60, his-61, his-62, his-63, his-64, his-65, his-66, his-67, his-68,
his-69, his-7, his-71, his-72, his-73, his-74, his-8, his-9, hlh-1, hlh-12, hlh-13, hlh-2, hlh-25, hlh-27, hlh-28, hlh-29, hmg-1.2, hmg-12, hmg-3, hmg-4, hmgr-1, hmgs-1, hmp-1, hmp-2, hmr-1,
hnd-1, homt-1, hop-1, hpo-12, hpo-18, hpo-19, hpo-29, hpo-35, hpo-39, hpo-41, hpo-9, hpx-2, hrdl-1, hrg-9, hrpa-1, hrpf-2, hrpk-1, hrpr-1, hrpu-1, hrpu-2, hsf-2, hsp-1, hsp-110, hsp-2, hsp-4,
hsp-6, hsp-60, hsp-90, htp-1, htp-3, htz-1, hum-8, hus-1, hut-1, hxk-1, iars-1, icap-1, icd-1, icd-2, icln-1, icmt-1, icp-1, idha-1, idhg-1, idpp-1, ifa-1, ifa-3, ifb-1, ifb-2, ifc-1,
ifd-1, ifd-2, ife-1, ife-2, ife-3, ife-4, ife-5, ifet-1, iff-1, iff-2, iffb-1, ifg-1, ifp-1, ify-1, ile-2, ilys-5, ima-1, ima-2, ima-3, imb-1, imb-2, imb-3, imp-2, inf-1, ing-3,
inos-1, inpp-1, ins-17, ins-22, ins-33, ints-1, ints-11, ints-2, ints-4, ints-5, ints-6, ints-7, ints-8, ints-9, inx-14, inx-16, inx-19, inx-21, inx-22, inx-8, inx-9, ipgm-1, ipp-5, irg-2, irx-1,
iscu-1, isp-1, isw-1, isy-1, JC8.4, jmjd-1.2, jmjd-4, jun-1, K01A6.4, K01G5.10, K02B2.6, K02F6.7, K03B4.1, K03B8.4, K03H1.11, K04C1.5, K04C2.2, K04C2.8, K04F10.3, K04G2.4, K04G7.1, K05C4.2, K05C4.4, K06A4.6, K06A5.2,
K06B9.2, K06H7.1, K07A12.5, K07B1.4, K07F5.12, K07F5.14, K07G6.1, K07H8.2, K08C9.5, K08D12.3, K08E5.4, K09E4.1, K09F6.15, K09F6.6, K10D2.5, K10F12.6, K12C11.1, K12H4.3, K12H4.5, kars-1, kbp-1, kbp-2, kbp-3, kbp-4, kca-1,
kcc-1, kcc-3, kdp-1, kel-3, kin-10, kin-18, kin-19, kin-20, kin-3, kin-4, klc-1, klc-2, kle-2, klp-10, klp-12, klp-15, klp-16, klp-18, klp-19, klp-3, klp-7, knl-1, knl-2, knl-3, kxd-1,
laat-1, lab-1, lact-9, laf-1, lag-1, lam-1, lam-2, lam-3, larp-1, lars-1, lars-2, ldb-1, lec-9, lelo-1, lelo-2, lelo-3, lelo-4, lem-2, lem-3, lem-4, leo-1, let-100, let-112, let-121, let-146,
let-18, let-19, let-2, let-22, let-239, let-244, let-245, let-246, let-251, let-252, let-262, let-268, let-276, let-28, let-286, let-30, let-302, let-31, let-314, let-317, let-32, let-332, let-339, let-343, let-344,
let-363, let-381, let-4, let-408, let-413, let-418, let-421, let-44, let-447, let-49, let-502, let-504, let-505, let-51, let-518, let-526, let-532, let-580, let-589, let-59, let-60, let-607, let-615, let-618, let-630,
let-70, let-711, let-716, let-721, let-754, let-765, let-767, let-805, let-853, let-854, let-857, let-858, let-92, let-99, letm-1, lev-11, lex-1, lfi-1, lgc-46, lgc-48, lgg-1, lgg-2, lgmn-1, lias-1, lido-11,
lido-14, lido-9, lig-1, lig-4, lin-1, lin-12, lin-15B, lin-23, lin-26, lin-35, lin-37, lin-38, lin-40, lin-45, lin-5, lin-53, lin-54, lin-56, lipt-1, lir-1, lis-1, lit-1, lmd-2, lmn-1, lnkn-1,
lon-1, lon-2, lpd-5, lpd-6, lpd-7, lpd-8, lpd-9, lpin-1, lpl-1, lrg-1, lron-9, lrr-1, lsl-1, lsm-1, lsm-3, lsm-4, lsm-5, lsm-6, lsm-7, lst-1, lst-4, lsy-2, lsy-22, luc-7L, M02B1.4,
M03F4.6, M04B2.4, M04F3.6, M106.8, M117.3, M151.1, M162.12, M195.2, M57.2, mab-20, mab-21, mab-9, maf-1, mag-1, magu-2, mak-1, mans-4, map-2, maph-1.1, mapk-15, marc-2, marc-3, mars-1, mat-1, mat-3
